TAF1B (Homo sapiens): relations recorded in curated interaction databases

TAF1B interacts with ACADVL (IntAct/BioGRID) [PMID 32296183]; ADARB1 (BioGRID) [PMID 33961781]; ANOS1 (BioGRID) [PMID 33961781]; APOBEC3C (BioGRID) [PMID 33961781]; APP (BioGRID) [PMID 21244100, 21832049]; BRCA1 (BioGRID) [PMID 27589844]; CALR (IntAct/BioGRID) [PMID 32296183]; CCT2 (BioGRID) [PMID 33961781]; CSNK2A2 (IntAct/BioGRID) [PMID 32707033]; DNAJA2 (BioGRID) [PMID 33961781]; EAF1 (IntAct/BioGRID) [PMID 26186194, 28514442, 33961781]; EP300 (BioGRID) [PMID 11073993]; EPB41L3 (BioGRID) [PMID 33961781]; ESR1 (BioGRID) [PMID 12511607]; ESR2 (BioGRID) [PMID 29509190]; FERMT3 (IntAct/BioGRID) [PMID 26496610]; H1-4 (BioGRID) [PMID 33961781]; H2AC20 (BioGRID) [PMID 15136563, 17179179]; H2BC21 (BioGRID) [PMID 15136563, 17179179]; H3-4 (BioGRID) [PMID 17884155]; H3C1 (BioGRID) [PMID 15136563]; H3C10 (BioGRID) [PMID 15136563]; H3C11 (BioGRID) [PMID 15136563]; H3C12 (BioGRID) [PMID 15136563]; H3C13 (BioGRID) [PMID 17179179].
TAF1B interacts with H3C14 (BioGRID) [PMID 17179179]; H3C15 (BioGRID) [PMID 17179179]; H3C2 (BioGRID) [PMID 15136563]; H3C3 (BioGRID) [PMID 15136563]; H3C4 (BioGRID) [PMID 15136563]; H3C6 (BioGRID) [PMID 15136563]; H3C7 (BioGRID) [PMID 15136563]; H3C8 (BioGRID) [PMID 15136563]; H4C1 (BioGRID) [PMID 15136563, 17179179]; H4C11 (BioGRID) [PMID 15136563, 17179179]; H4C12 (BioGRID) [PMID 15136563, 17179179]; H4C13 (BioGRID) [PMID 15136563, 17179179]; H4C14 (BioGRID) [PMID 15136563, 17179179]; H4C15 (BioGRID) [PMID 15136563, 17179179]; H4C16 (BioGRID) [PMID 15136563, 17179179]; H4C2 (BioGRID) [PMID 15136563, 17179179]; H4C3 (BioGRID) [PMID 15136563, 17179179]; H4C4 (BioGRID) [PMID 15136563, 17179179]; H4C5 (BioGRID) [PMID 15136563, 17179179]; H4C6 (BioGRID) [PMID 15136563, 17179179]; H4C8 (BioGRID) [PMID 15136563, 17179179]; H4C9 (BioGRID) [PMID 15136563, 17179179]; HDAC1 (BioGRID) [PMID 15136563]; HMGCS1 (BioGRID) [PMID 19953087]; HOGA1 (BioGRID) [PMID 12511607].
TAF1B interacts with KAT2B (BioGRID) [PMID 23667505]; MAGEB2 (BioGRID) [PMID 33961781]; MECP2 (IntAct/BioGRID) [PMID 28514442, 33961781]; MEOX2 (BioGRID) [PMID 32296183]; MPP1 (IntAct/BioGRID) [PMID 26496610]; MYC (BIND/BioGRID/HPRD) [PMID 15723054, 29467282]; NAF1 (IntAct/BioGRID) [PMID 26496610]; NAPB (IntAct/BioGRID) [PMID 21988832]; NEDD4 (BioGRID) [PMID 19953087]; NEDD4L (BioGRID) [PMID 19953087]; NIFK (IntAct/BioGRID) [PMID 26186194, 28514442, 33961781]; NPM3 (BioGRID) [PMID 33961781]; OASL (BioGRID) [PMID 33961781]; OAZ1 (IntAct/BioGRID) [PMID 26496610]; PGR (BioGRID) [PMID 12511607]; POLR1A (IntAct/BioGRID) [PMID 26496610]; PRKRA (BioGRID) [PMID 33961781]; PSMG1 (BioGRID) [PMID 35271311]; PURG (BioGRID) [PMID 33961781]; PYGM (BioGRID) [PMID 33961781]; RAF1 (BioGRID) [PMID 36244648]; RBM28 (BioGRID) [PMID 33961781]; RBX1 (BioGRID) [PMID 30349055]; RNF151 (BioGRID) [PMID 33961781]; RNPS1 (BioGRID) [PMID 33961781].
TAF1B interacts with RPL10A (BioGRID) [PMID 33961781]; RPL13 (BioGRID) [PMID 33961781]; RPL13A (BioGRID) [PMID 33961781]; RPL15 (BioGRID) [PMID 33961781]; RPL17 (BioGRID) [PMID 33961781]; RPL28 (BioGRID) [PMID 33961781]; RPL3 (BioGRID) [PMID 33961781]; RPL36 (BioGRID) [PMID 33961781]; RPL4 (BioGRID) [PMID 33961781]; RPLP0 (BioGRID) [PMID 33961781]; RRN3 (BIND/BioGRID/HPRD) [PMID 11250903, 12393749, 17318177]; RRP8 (IntAct/BioGRID) [PMID 28514442, 33961781]; RXRA (BioGRID) [PMID 12511607]; SET (IntAct) [PMID 17318177]; SRPK1 (IntAct/BioGRID) [PMID 23602568]; STAU1 (BioGRID) [PMID 36232890]; SURF6 (BioGRID) [PMID 33961781]; TAF1A (BIND/IntAct/BioGRID/HPRD) [PMID 7801123, 17318177, 26186194, 28514442, 33961781]; TAF1C (BIND/IntAct/BioGRID/HPRD) [PMID 7801123, 17318177, 26186194, 28514442, 33961781]; TAF1D (IntAct/BioGRID/HPRD) [PMID 17318177, 19615732, 26186194, 28514442, 33961781]; TBP (BIND/IntAct/BioGRID/HPRD) [PMID 7801123, 17318177, 26496610, 35271311]; THAP7 (BioGRID) [PMID 15561719, 16195249]; TP53 (BioGRID/HPRD) [PMID 10913176]; TRIM24 (HPRD) [PMID 12393749]; TRIM44 (IntAct/BioGRID) [PMID 28514442, 33961781].
TAF1B interacts with UBTF (BioGRID/HPRD) [PMID 10913176, 17318177]; ZBTB47 (BioGRID) [PMID 33961781]; ZC3H10 (BioGRID) [PMID 33961781]; ZCCHC10 (BioGRID) [PMID 33961781]; ZNF2 (IntAct/BioGRID) [PMID 28514442, 33961781]; ZNF467 (BioGRID) [PMID 33961781]; ZNF48 (BioGRID) [PMID 33961781].
TAF1B is in a complex with TAF1A (IntAct/CORUM) [PMID 7801123, 14681455, 15970593, 17318177, 30693017, 31939151]; TAF1C (IntAct/CORUM) [PMID 7801123, 14681455, 15970593, 17318177, 30693017, 31939151]; TAF1D (IntAct) [PMID 14681455, 15970593, 17318177, 30693017, 31939151]; TBP (IntAct/CORUM) [PMID 7801123, 14681455, 15970593, 17318177, 30693017, 31939151].